Organism: Danio rerio
Source: FishEnrichr library GO Biological Process GeneRIF Predicted zscore
Set type: genes predicted for the term from their co-expression with genes already linked to it

Genes (87):
akap12b, apela, asb11, atp2b1a, bmp7a, brd2a, ccm2, ccnd1, ccne1, cdc25b, cdk9, cdkn1bb, cdt1, cebp1, cenpw, cnot8, cnp, ctcf, cxcr4a, cxcr4b, ddx39ab, desi2, dharma, dhx16, dkc1,
dtl, dvl2, eif4ebp3l, elavl1a, elovl7b, esco2, etv4, ezh2, fbl, foxh1, gbx1, gdf3, gdf9, gna13b, grhl3, hcfc1a, hdac1, her5, her7, irag2, lft1, mapk14a, mpx, mych, nanog,
ncapd2, ncaph, nipblb, nucleolin, orai1b, pak4, pi4k2b, pip5k1aa, plrg1, pnrc2, poc1b, polm, pou5f3, rap1aa, ror2, sall4, slc43a1a, snai1a, snu13b, snw1, sox11b, sox19a, sox3, sp5l, spns1,
stm, tbx16, tbxta, tdgf1, tnpo2a, tor1, tsen54, uhrf1, vgll4l, vox, vrtn, wasb

Gene set: Rac protein signal transduction (GO:0016601)
